# visceral heterotaxy 9

Organism: Mus musculus
Source: Alliance of Genome Resources disease annotations
Evidence codes: IEA electronic annotation

A visceral heterotaxy that is characterized by randomization of organ laterality, resulting in defects such as situs inversus and dextrocardia and that has material basis in homozygous mutation in the MNS1 gene on chromosome 15q21.

Associated genes (1):
- Mns1 (meiosis-specific nuclear structural protein 1): implicated via orthology, IEA based on MNS1 (Hsa)

Identifier: DOID:0051023
Synonyms: autosomal visceral heterotaxy-9 with male infertility; HTX9; Visceral Heterotaxy 9, Autosomal
Parent terms: is a autosomal recessive disease; is a male infertility; is a Visceroatrial Heterotaxy, Autosomal Recessive
